# phosphoglucomutase activity

Organism: Dictyostelium discoideum
Source: Gene Ontology annotations
Aspect: molecular function
Evidence codes: IBA biological aspect of ancestor; IEA electronic annotation; ISS sequence or structural similarity

Catalysis of the reaction: alpha-D-glucose 1-phosphate = alpha-D-glucose 6-phosphate.

Genes annotated directly (2):
- pgmA (phosphoglucomutase A): enables, IEA; IBA
- pgmB (hypothetical protein): enables, IEA; ISS

Identifier: GO:0004614
Parent terms: is a intramolecular phosphotransferase activity
